ZNF7
Homo sapiens, miEAA, miRTarBase mature

microRNAs (38):
- hsa-miR-106a-5p
- hsa-miR-106b-5p
- hsa-miR-150-5p
- hsa-miR-17-5p
- hsa-miR-186-3p
- hsa-miR-20a-5p
- hsa-miR-20b-5p
- hsa-miR-212-5p
- hsa-miR-302a-3p
- hsa-miR-302b-3p
- hsa-miR-302c-3p
- hsa-miR-302d-3p
- hsa-miR-302e
- hsa-miR-372-3p
- hsa-miR-373-3p
- hsa-miR-4707-3p
- hsa-miR-4731-5p
- hsa-miR-4757-5p
- hsa-miR-512-3p
- hsa-miR-5187-5p
- hsa-miR-519d-3p
- hsa-miR-520a-3p
- hsa-miR-520b-3p
- hsa-miR-520c-3p
- hsa-miR-520d-3p
- hsa-miR-520e-3p
- hsa-miR-520g-3p
- hsa-miR-520h
- hsa-miR-526b-3p
- hsa-miR-5589-5p
- hsa-miR-619-5p
- hsa-miR-6506-5p
- hsa-miR-6728-5p
- hsa-miR-6744-3p
- hsa-miR-6744-5p
- hsa-miR-6778-3p
- hsa-miR-6878-3p
- hsa-miR-93-5p
